CHD4 (Homo sapiens): relations recorded in curated interaction databases (part 1 of 2)

CHD4 interacts with ABCF1 (BioGRID) [PMID 28977666]; ACBD3 (BioGRID) [PMID 35831314]; ACIN1 (BioGRID) [PMID 28977666, 32744500]; ACTB (BioGRID) [PMID 28977666, 35831314]; ACTC1 (BioGRID) [PMID 28977666, 30890647]; ACTL6A (BioGRID) [PMID 35831314]; ACTR1A (BioGRID) [PMID 35831314]; ADAR (BioGRID) [PMID 28977666]; ADARB1 (BioGRID) [PMID 32433965]; ADNP (BioGRID) [PMID 24981860, 28977666, 29795351, 32533114, 32744500, 33283408 and 1 more]; ADNP2 (BioGRID) [PMID 32744500, 33283408, 33961781]; AFG3L2 (BioGRID) [PMID 33961781]; AGR2 (BioGRID) [PMID 30575818]; AHNAK (IntAct/BioGRID) [PMID 30021884]; AIM2 (IntAct/BioGRID) [PMID 25665578]; AKAP8 (BioGRID) [PMID 28977666]; AKAP8L (BioGRID) [PMID 28977666]; ALB (BioGRID) [PMID 28977666]; AMPD2 (BioGRID) [PMID 35831314]; AMY2A (BioGRID) [PMID 28977666]; ANKHD1 (BioGRID) [PMID 35831314]; ANXA2 (BioGRID) [PMID 28977666]; APEX1 (BioGRID) [PMID 28986522]; API5 (BioGRID) [PMID 28977666]; AQR (BioGRID) [PMID 32744500].
CHD4 interacts with AR (BioGRID) [PMID 33640491, 34585037, 35785414]; ARG1 (BioGRID) [PMID 28977666]; ARID1A (BioGRID) [PMID 28977666, 35831314]; ARL4D (BioGRID) [PMID 35844135]; ARNT (BioGRID) [PMID 32699137]; ATAD3A (BioGRID) [PMID 28977666]; ATAD3B (BioGRID) [PMID 28977666]; ATF1 (BioGRID) [PMID 28977666]; ATM (BioGRID) [PMID 21219611]; ATP5F1A (BioGRID) [PMID 28977666]; ATP5F1B (BioGRID) [PMID 28977666]; ATP5F1C (BioGRID) [PMID 28977666]; ATP5PO (BioGRID) [PMID 28977666]; ATR (BioGRID/HPRD) [PMID 10545197]; AZGP1 (BioGRID) [PMID 28977666]; BAG2 (BioGRID) [PMID 28977666]; BANF1 (BioGRID) [PMID 19759913]; BAP1 (BioGRID) [PMID 35446349]; BAZ1B (BioGRID) [PMID 28977666, 32744500]; BAZ2A (BioGRID) [PMID 32744500]; BCAS2 (BioGRID) [PMID 28977666]; BCL11A (BioGRID) [PMID 16091750, 24981860, 28977666, 32744500]; BCL11B (DIP/BioGRID) [PMID 16091750, 19497860, 28977666, 32744500, 33961781]; BCLAF1 (BioGRID) [PMID 28977666]; BEND3 (BioGRID) [PMID 28977666].
CHD4 interacts with BIRC3 (BioGRID) [PMID 30948266]; BIRC6 (BioGRID) [PMID 35831314]; BMI1 (BioGRID) [PMID 24457600]; BMS1 (BioGRID) [PMID 28977666]; BOP1 (BioGRID) [PMID 28977666]; BPIFA1 (BioGRID) [PMID 28977666]; BPTF (BioGRID) [PMID 24981860]; BRD1 (BioGRID) [PMID 27142060, 28977666]; BRD2 (BioGRID) [PMID 28977666, 32744500]; BRD3 (BioGRID) [PMID 30554943, 32744500]; BRD4 (DIP/BioGRID) [PMID 21555454, 27291650, 30554943, 31239290, 32416067, 32744500 and 1 more]; BRIX1 (BioGRID) [PMID 28977666]; BRMS1L (BioGRID) [PMID 24981860]; BTF3 (BioGRID) [PMID 33644029]; BYSL (BioGRID) [PMID 28977666]; BZW1 (BioGRID) [PMID 35831314]; C17orf49 (BioGRID) [PMID 24981860]; C7orf50 (BioGRID) [PMID 28977666]; CANX (BioGRID) [PMID 28977666]; CAPN2 (BioGRID) [PMID 35831314]; CAPRIN1 (BioGRID) [PMID 28977666, 35831314]; CASP14 (BioGRID) [PMID 28977666]; CBFA2T3 (DIP) [PMID 19497860]; CBX1 (IntAct/BioGRID) [PMID 20850016, 21888893, 24981860, 26496610, 27705803, 28977666 and 2 more]; CBX3 (IntAct/BioGRID) [PMID 21888893, 24981860, 27705803, 28977666, 33283408, 33961781].
CHD4 interacts with CBX5 (IntAct/BioGRID) [PMID 15882967, 24981860, 27705803, 28977666, 32744500]; CCAR1 (BioGRID) [PMID 28977666]; CCAR2 (BioGRID) [PMID 28977666]; CCDC8 (BioGRID) [PMID 24711643]; CCNF (BioGRID) [PMID 36114006]; CCT8L2 (BioGRID) [PMID 33961781]; CD2BP2 (BioGRID) [PMID 28977666]; CD8A (HPRD) [PMID 9790534]; CDC34 (BioGRID) [PMID 29564676]; CDC5L (BioGRID) [PMID 28977666]; CDC73 (BioGRID) [PMID 28977666]; CDK11A (BioGRID) [PMID 36736316]; CDK11B (BioGRID) [PMID 28977666, 36736316]; CDK2AP1 (IntAct/BioGRID) [PMID 24981860, 25123934, 26496610, 28977666, 32744500, 33283408 and 1 more]; CDK2AP2 (BioGRID) [PMID 33283408]; CDR1 (BioGRID) [PMID 36508830]; CENPV (BioGRID) [PMID 28977666]; CFTR (IntAct) [PMID 36012204]; CHAF1A (BioGRID) [PMID 24981860]; CHAF1B (BioGRID) [PMID 24981860]; CHAMP1 (BioGRID) [PMID 24981860, 32744500]; CHD3 (IntAct/DIP/BioGRID/HPRD) [PMID 9804427, 9885572, 19497860, 22939629, 24981860, 25150861 and 3 more]; CHD5 (BioGRID) [PMID 21555454, 25247294, 32744500]; CHERP (BioGRID) [PMID 28977666]; CHTOP (BioGRID) [PMID 28977666].
CHD4 interacts with CIC (BioGRID) [PMID 29844126]; CIT (BioGRID) [PMID 31586073]; CLIP1 (BioGRID) [PMID 26344197]; COIL (BioGRID) [PMID 28977666]; CPNE5 (IntAct/BioGRID) [PMID 28514442, 33961781]; CPSF2 (BioGRID) [PMID 28977666]; CRNKL1 (BioGRID) [PMID 32744500]; CSNK2A1 (IntAct/BioGRID) [PMID 22113938, 32707033, 35271311, 36736316]; CSNK2A2 (IntAct/BioGRID) [PMID 32707033, 35271311, 36736316]; CSNK2A3 (BioGRID) [PMID 36736316]; CSNK2B (BioGRID) [PMID 35271311]; CTBP1 (IntAct/BioGRID) [PMID 24981860, 28514442, 31041561]; CTNNB1 (BioGRID) [PMID 27684187]; CTR9 (BioGRID) [PMID 28977666]; CUL3 (BioGRID) [PMID 35563538]; CUL4A (BioGRID) [PMID 30945288, 32235678]; CUL7 (BioGRID) [PMID 24711643]; CWC22 (BioGRID) [PMID 32744500]; CXCR3 (BioGRID) [PMID 32744500]; DAXX (BioGRID) [PMID 33961781]; DCAF6 (BioGRID) [PMID 36688959]; DCD (BioGRID) [PMID 28977666]; DCTN1 (BioGRID) [PMID 35831314]; DCTN2 (BioGRID) [PMID 35831314]; DCTN4 (BioGRID) [PMID 35831314].
CHD4 interacts with DDX1 (BioGRID) [PMID 28977666]; DDX10 (BioGRID) [PMID 28977666]; DDX17 (BioGRID) [PMID 28977666]; DDX18 (BioGRID) [PMID 28977666]; DDX21 (BioGRID) [PMID 28977666]; DDX23 (BioGRID) [PMID 28977666, 35831314]; DDX24 (BioGRID) [PMID 28977666, 32744500]; DDX27 (BioGRID) [PMID 28977666]; DDX39A (BioGRID) [PMID 28977666]; DDX39B (BioGRID) [PMID 28977666]; DDX3X (BioGRID) [PMID 28977666]; DDX41 (BioGRID) [PMID 28977666]; DDX42 (BioGRID) [PMID 28977666]; DDX46 (BioGRID) [PMID 28977666]; DDX47 (BioGRID) [PMID 28977666]; DDX5 (BioGRID) [PMID 28977666]; DDX50 (BioGRID) [PMID 28977666, 32744500]; DDX52 (BioGRID) [PMID 28977666]; DDX54 (BioGRID) [PMID 28977666]; DDX55 (BioGRID) [PMID 28977666]; DDX56 (BioGRID) [PMID 28977666, 32744500]; DEK (BioGRID) [PMID 28977666]; DHX15 (BioGRID) [PMID 28977666]; DHX30 (BioGRID) [PMID 28977666]; DHX8 (BioGRID) [PMID 32744500].
CHD4 interacts with DHX9 (BioGRID) [PMID 28977666]; DKC1 (BioGRID) [PMID 28977666, 32744500]; DMBT1 (BioGRID) [PMID 28977666]; DNAJA1 (BioGRID) [PMID 35831314]; DNMT1 (BioGRID) [PMID 21670149, 23708667]; DNMT3B (BioGRID) [PMID 23708667]; DOT1L (BioGRID) [PMID 35850772]; DPEP2 (BioGRID) [PMID 21555454]; DPEP3 (BioGRID) [PMID 21555454]; DPF2 (BioGRID) [PMID 35831314]; DPYSL5 (BioGRID) [PMID 32744500]; DSC1 (BioGRID) [PMID 28977666]; DSG1 (BioGRID) [PMID 28977666]; DSN1 (BioGRID) [PMID 24981860]; DSP (BioGRID) [PMID 28977666]; DYNLL1 (BioGRID) [PMID 35271311]; DYNLL2 (BioGRID) [PMID 35271311]; EBNA1BP2 (BioGRID) [PMID 28977666]; EED (BioGRID) [PMID 24457600, 24981860]; EEF1A1 (BioGRID) [PMID 28977666]; EFTUD2 (BioGRID) [PMID 28515276, 28977666]; EHMT1 (BioGRID) [PMID 32744500]; EHMT2 (IntAct/BioGRID) [PMID 26028330, 28486105, 32744500]; EIF2S1 (BioGRID) [PMID 28977666]; EIF3A (BioGRID/HPRD) [PMID 9790534, 28977666].
CHD4 interacts with EIF3B (BioGRID) [PMID 28977666]; EIF3C (BioGRID) [PMID 28977666]; EIF3D (BioGRID) [PMID 28977666, 33961781]; EIF3F (BioGRID) [PMID 28977666]; EIF3L (BioGRID) [PMID 28977666]; EIF4A1 (BioGRID) [PMID 28977666]; EIF4A3 (BioGRID) [PMID 28977666]; EIF4G1 (BioGRID) [PMID 28977666]; EIF4G2 (BioGRID) [PMID 28977666]; EIF5 (BioGRID) [PMID 26344197]; EIF6 (BioGRID) [PMID 28977666]; ELAVL1 (BioGRID) [PMID 19322201, 28977666]; ELOA (BioGRID) [PMID 28977666]; EMD (BioGRID) [PMID 17620012]; EML4 (BioGRID) [PMID 35831314]; ENO1 (BioGRID) [PMID 28977666]; EP300 (BioGRID/HPRD) [PMID 15189737, 26546801, 30110629, 32699137]; EPAS1 (BioGRID) [PMID 32699137]; EPRS1 (BioGRID) [PMID 28977666]; ERCC6 (BioGRID) [PMID 26030138]; ERH (BioGRID) [PMID 28977666]; ESR1 (IntAct/BioGRID) [PMID 21182205, 23403292]; EWSR1 (BioGRID) [PMID 28977666]; EXOSC10 (BioGRID) [PMID 28977666]; EZH2 (BioGRID) [PMID 24981860, 26344197, 28068325, 28486105, 36517590].
CHD4 interacts with FABP5 (BioGRID) [PMID 28977666]; FANCD2 (BioGRID) [PMID 31180492]; FBL (BioGRID) [PMID 28977666, 32744500]; FBLN5 (HPRD) [PMID 12493763]; FBXO44 (BioGRID) [PMID 33357448]; FBXW7 (BioGRID) [PMID 29346117, 33658012]; FIP1L1 (BioGRID) [PMID 28977666]; FLG (BioGRID) [PMID 28977666]; FLG2 (BioGRID) [PMID 28977666]; FLII (BioGRID) [PMID 35831314]; FMR1 (BioGRID) [PMID 28977666]; FNBP1 (BioGRID) [PMID 35831314]; FNBP4 (BioGRID) [PMID 28977666]; FOXA1 (BioGRID) [PMID 27926873]; FOXC1 (BioGRID) [PMID 34551306]; FOXE1 (IntAct/BioGRID) [PMID 25609649]; FOXG1 (IntAct/BioGRID) [PMID 25609649]; FOXJ2 (IntAct/BioGRID) [PMID 25609649]; FOXK2 (IntAct/BioGRID) [PMID 25609649]; FOXQ1 (IntAct/BioGRID) [PMID 25609649]; FTSJ3 (BioGRID) [PMID 28977666]; FUS (BioGRID) [PMID 28977666]; FXR2 (BioGRID) [PMID 28977666]; G3BP1 (BioGRID) [PMID 28977666]; GABARAP (IntAct) [PMID 20562859].
CHD4 interacts with GANAB (BioGRID) [PMID 35831314]; GAPDH (BioGRID) [PMID 28977666]; GATA4 (BioGRID) [PMID 35182466]; GATAD2A (IntAct/DIP/BioGRID) [PMID 21555454, 22939629, 24981860, 25150861, 28514442, 28977666 and 4 more]; GATAD2B (IntAct/DIP/BioGRID) [PMID 21555454, 24981860, 25150861, 26186194, 28514442, 28977666 and 4 more]; GBX2 (BioGRID) [PMID 33961781]; GIGYF2 (BioGRID) [PMID 35831314]; GLYR1 (BioGRID) [PMID 28977666]; GNL2 (BioGRID) [PMID 28977666]; GNL3 (BioGRID) [PMID 28977666]; GNL3L (BioGRID) [PMID 28977666]; GOLGA3 (BioGRID) [PMID 35831314]; GPATCH8 (BioGRID) [PMID 32744500]; GRWD1 (BioGRID) [PMID 29991511]; GSE1 (BioGRID) [PMID 35831314]; GSTT1 (IntAct/BioGRID) [PMID 30021884]; GTF2I (BioGRID/HPRD) [PMID 12493763, 35831314]; GTPBP4 (BioGRID) [PMID 28977666]; H1-0 (BioGRID) [PMID 28977666, 32744500]; H1-1 (IntAct/BioGRID) [PMID 30021884]; H1-10 (BioGRID) [PMID 28977666]; H1-2 (BioGRID) [PMID 28977666]; H1-4 (IntAct/BioGRID) [PMID 30021884]; H2AC11 (BioGRID) [PMID 32744500]; H2AC12 (BioGRID) [PMID 28977666].
CHD4 interacts with H2AC13 (BioGRID) [PMID 32744500]; H2AC15 (BioGRID) [PMID 32744500]; H2AC16 (BioGRID) [PMID 32744500]; H2AC17 (BioGRID) [PMID 32744500]; H2AC20 (BioGRID) [PMID 28977666]; H2AC21 (BioGRID) [PMID 32744500]; H2AC4 (BioGRID) [PMID 32251276]; H2AC8 (BioGRID) [PMID 32251276]; H2AX (BioGRID) [PMID 28242625]; H2AZ1 (BioGRID) [PMID 28242625, 28298436, 35271311]; H2AZ2 (BioGRID) [PMID 35831314]; H2BC10 (BioGRID) [PMID 34079125]; H2BC12 (BioGRID) [PMID 28977666]; H2BC20P (BioGRID) [PMID 32744500]; H2BC21 (BioGRID) [PMID 35271311]; H2BC3 (BioGRID) [PMID 32251276]; H2BC4 (BioGRID) [PMID 34079125]; H2BC6 (BioGRID) [PMID 34079125]; H2BC7 (BioGRID) [PMID 34079125]; H2BC8 (BioGRID) [PMID 34079125]; H2BC9 (IntAct/BioGRID) [PMID 28977666, 30021884]; H3-3A (IntAct/BioGRID) [PMID 17403666, 18485871, 35831314, 36089195]; H3-3B (IntAct/BioGRID) [PMID 17403666, 18485871, 35831314, 36089195]; H3-4 (BioGRID) [PMID 20850016, 22749909, 25247294]; H3-5 (BioGRID) [PMID 32744500].
CHD4 interacts with H3C1 (BioGRID) [PMID 21278251, 24576085, 26527279, 31970415, 32251276, 32744500 and 1 more]; H3C10 (BioGRID) [PMID 21278251, 24576085, 26527279, 31970415, 32251276, 32744500 and 1 more]; H3C11 (BioGRID) [PMID 21278251, 24576085, 26527279, 31970415, 32251276, 32744500 and 1 more]; H3C12 (BioGRID) [PMID 21278251, 24576085, 26527279, 31970415, 32251276, 32744500 and 1 more]; H3C13 (IntAct/BioGRID) [PMID 18485871, 28977666]; H3C14 (IntAct/BioGRID) [PMID 18485871, 28977666]; H3C15 (IntAct/BioGRID) [PMID 18485871, 28977666]; H3C2 (BioGRID) [PMID 21278251, 24576085, 26527279, 31970415, 32251276, 32744500 and 1 more]; H3C3 (BioGRID) [PMID 21278251, 24576085, 26527279, 31970415, 32251276, 32744500 and 1 more]; H3C4 (BioGRID) [PMID 21278251, 24576085, 26527279, 31970415, 32251276, 32744500 and 1 more]; H3C6 (BioGRID) [PMID 21278251, 24576085, 26527279, 31970415, 32251276, 32744500 and 1 more]; H3C7 (BioGRID) [PMID 21278251, 24576085, 26527279, 31970415, 32251276, 32744500 and 1 more]; H3C8 (BioGRID) [PMID 21278251, 24576085, 26527279, 31970415, 32251276, 32744500 and 1 more]; H4C1 (BioGRID) [PMID 28977666, 30804502, 32251276, 32744500]; H4C11 (BioGRID) [PMID 28977666, 30804502, 32251276, 32744500]; H4C12 (BioGRID) [PMID 28977666, 30804502, 32251276, 32744500]; H4C13 (BioGRID) [PMID 28977666, 30804502, 32251276, 32744500]; H4C14 (BioGRID) [PMID 28977666, 30804502, 32251276, 32744500]; H4C15 (BioGRID) [PMID 28977666, 30804502, 32251276, 32744500]; H4C16 (BioGRID) [PMID 28977666, 30804502, 32251276, 32744500]; H4C2 (BioGRID) [PMID 28977666, 30804502, 32251276, 32744500]; H4C3 (BioGRID) [PMID 28977666, 30804502, 32251276, 32744500]; H4C4 (BioGRID) [PMID 28977666, 30804502, 32251276, 32744500]; H4C5 (BioGRID) [PMID 28977666, 30804502, 32251276, 32744500]; H4C6 (BioGRID) [PMID 28977666, 30804502, 32251276, 32744500].
CHD4 interacts with H4C8 (BioGRID) [PMID 28977666, 30804502, 32251276, 32744500]; H4C9 (BioGRID) [PMID 28977666, 30804502, 32251276, 32744500]; HAT1 (BioGRID) [PMID 24981860]; HCK (IntAct/BioGRID) [PMID 31980649]; HDAC1 (IntAct/DIP/BioGRID/HPRD) [PMID 9790534, 9804427, 9885572, 10220385, 11102443, 12920132 and 23 more]; HDAC2 (IntAct/DIP/BioGRID/HPRD) [PMID 9790534, 9804427, 9885572, 10545197, 11003653, 12493763 and 16 more]; HDGFL2 (BioGRID) [PMID 28977666]; HDLBP (BioGRID) [PMID 36244648]; HECTD1 (BioGRID) [PMID 35831314]; HELLS (BioGRID) [PMID 28977666]; HEXIM1 (BioGRID) [PMID 29845934]; HIF1A (BioGRID) [PMID 32699137]; HMG20B (BioGRID/HPRD) [PMID 12493763, 35831314]; HMGA1 (BioGRID) [PMID 35271311]; HMGXB4 (BioGRID) [PMID 24981860]; HNRNPA0 (BioGRID) [PMID 28977666]; HNRNPA1 (BioGRID) [PMID 28977666]; HNRNPA2B1 (BioGRID) [PMID 28977666]; HNRNPA3 (BioGRID) [PMID 28977666]; HNRNPAB (BioGRID) [PMID 28977666]; HNRNPC (BioGRID) [PMID 16217013, 28977666, 35831314]; HNRNPCL2 (BioGRID) [PMID 33961781]; HNRNPD (BioGRID) [PMID 28977666]; HNRNPDL (BioGRID) [PMID 28977666]; HNRNPF (BioGRID) [PMID 28977666].
CHD4 interacts with HNRNPH1 (BioGRID) [PMID 28977666]; HNRNPH3 (BioGRID) [PMID 28977666]; HNRNPK (BioGRID) [PMID 28977666]; HNRNPL (BioGRID) [PMID 28977666]; HNRNPM (BioGRID) [PMID 28977666]; HNRNPR (BioGRID) [PMID 28977666]; HNRNPU (BioGRID) [PMID 28977666, 35831314]; HNRNPUL2 (BioGRID) [PMID 28977666]; HP1BP3 (BioGRID) [PMID 28977666]; HRNR (BioGRID) [PMID 28977666]; HSFY1 (IntAct/BioGRID) [PMID 28514442, 33961781]; HSFY2 (IntAct/BioGRID) [PMID 28514442, 33961781]; HSPA1A (BioGRID) [PMID 28977666]; HSPA1B (BioGRID) [PMID 28977666]; HSPA1L (BioGRID) [PMID 28977666]; HSPA5 (BioGRID) [PMID 28977666]; HSPA7 (BioGRID) [PMID 28977666]; HSPA8 (BioGRID) [PMID 28977666, 32687490]; HSPA9 (BioGRID) [PMID 28977666, 35831314]; HSPD1 (BioGRID) [PMID 28977666]; HTATSF1 (BioGRID) [PMID 28977666]; HTR4 (HPRD) [PMID 12493763]; IFI16 (IntAct/BioGRID) [PMID 25665578]; IGF2BP1 (BioGRID) [PMID 28977666]; IK (BioGRID) [PMID 28977666].
CHD4 interacts with IKZF1 (IntAct/BioGRID) [PMID 11003653, 12015313, 28514442, 30760870, 33961781, 35583604]; IKZF2 (BioGRID) [PMID 12015313]; IKZF3 (BioGRID) [PMID 12015313, 30760870, 35583604]; IKZF4 (BioGRID/HPRD) [PMID 12015313]; ILF2 (BioGRID) [PMID 28977666]; ILF3 (BioGRID) [PMID 28977666]; INSYN1 (BioGRID) [PMID 33961781]; IQGAP1 (IntAct/BioGRID) [PMID 28977666, 30021884]; ISY1 (BioGRID) [PMID 32744500]; ITGA4 (BioGRID) [PMID 22623428]; IWS1 (BioGRID) [PMID 28977666]; JUN (IntAct) [PMID 25609649]; JUP (BioGRID) [PMID 28977666]; KAT7 (BioGRID) [PMID 28977666]; KDM1A (DIP/BioGRID/HPRD) [PMID 12493763, 19497860, 21670149, 34709266, 35831314]; KHDRBS1 (BioGRID) [PMID 28977666]; KIF20A (BioGRID) [PMID 31586073]; KIF23 (BioGRID) [PMID 31586073]; KMT2A (BioGRID) [PMID 28977666, 32744500]; KNOP1 (BioGRID) [PMID 28977666]; KPNA1 (BioGRID) [PMID 33961781]; KPNA2 (BioGRID) [PMID 28977666, 35831314]; KPNA4 (BioGRID) [PMID 35271311]; KPNA5 (IntAct/BioGRID) [PMID 21555454, 25158218, 33961781]; KPNA6 (BioGRID) [PMID 21555454, 28977666].
CHD4 interacts with KRI1 (BioGRID) [PMID 28977666]; KRR1 (BioGRID) [PMID 28977666]; KRT1 (BioGRID) [PMID 28977666]; KRT10 (BioGRID) [PMID 28977666]; KRT13 (BioGRID) [PMID 28977666]; KRT14 (BioGRID) [PMID 28977666]; KRT16 (BioGRID) [PMID 28977666]; KRT17 (BioGRID) [PMID 28977666]; KRT18 (BioGRID) [PMID 28977666]; KRT19 (BioGRID) [PMID 28977666]; KRT2 (BioGRID) [PMID 28977666]; KRT3 (BioGRID) [PMID 28977666]; KRT31 (BioGRID) [PMID 28977666]; KRT32 (BioGRID) [PMID 28977666]; KRT5 (BioGRID) [PMID 28977666]; KRT6A (BioGRID) [PMID 28977666]; KRT6B (BioGRID) [PMID 28977666]; KRT6C (BioGRID) [PMID 28977666]; KRT73 (BioGRID) [PMID 28977666]; KRT77 (BioGRID) [PMID 28977666]; KRT78 (BioGRID) [PMID 28977666]; KRT80 (BioGRID) [PMID 28977666]; KRT83 (BioGRID) [PMID 28977666]; KRT84 (BioGRID) [PMID 28977666]; KRT9 (BioGRID) [PMID 28977666].
CHD4 interacts with LACRT (BioGRID) [PMID 28977666]; LAMC3 (IntAct/BioGRID) [PMID 30021884]; LARP1 (BioGRID) [PMID 28977666]; LARP7 (BioGRID) [PMID 28977666]; LAS1L (BioGRID) [PMID 28977666]; LCN1 (BioGRID) [PMID 28977666]; LCORL (IntAct/BioGRID) [PMID 24981860, 28977666, 33283408]; LDB1 (DIP) [PMID 19497860]; LEO1 (BioGRID) [PMID 28977666]; LGALS7 (BioGRID) [PMID 28977666]; LGALS7B (BioGRID) [PMID 28977666]; LGR4 (BioGRID) [PMID 24639526]; LIG3 (BioGRID) [PMID 28977666]; LIMK1 (IntAct/BioGRID) [PMID 32707033]; LIN37 (BioGRID) [PMID 24981860]; LIN9 (BioGRID) [PMID 24981860]; LMNB1 (BioGRID) [PMID 28977666, 35831314]; LRIF1 (BioGRID) [PMID 24981860]; LRRFIP1 (BioGRID) [PMID 35831314]; LRRK2 (IntAct) [PMID 31046837]; LTF (BioGRID) [PMID 28977666]; LUC7L2 (BioGRID) [PMID 28977666]; LUC7L3 (BioGRID) [PMID 28977666]; LYAR (BioGRID) [PMID 28977666]; LYL1 (DIP) [PMID 19497860].
CHD4 interacts with LYZ (BioGRID) [PMID 28977666]; MAB21L2 (IntAct/BioGRID) [PMID 30833792]; MACROH2A1 (BioGRID) [PMID 28242625, 32744500]; MACROH2A2 (BioGRID) [PMID 32744500]; MAD2L1 (BioGRID) [PMID 33961781]; MAGEA3 (BioGRID) [PMID 33961781]; MATR3 (BioGRID) [PMID 28977666, 35831314]; MB (BioGRID) [PMID 28977666]; MBD2 (IntAct/BioGRID/HPRD) [PMID 9790534, 24981860, 28977666, 32744500, 33283408, 35831314]; MBD3 (IntAct/BioGRID/HPRD) [PMID 9790534, 12354758, 21670149, 22939629, 24981860, 25123934 and 5 more]; MBD3L1 (IntAct/BioGRID) [PMID 26186194, 28514442, 33961781]; MBD3L2 (BioGRID) [PMID 15701600, 33961781]; MCM3 (BioGRID) [PMID 28977666]; MCM4 (BioGRID) [PMID 35831314]; MCM6 (BioGRID) [PMID 28977666, 35831314]; MCPH1 (BioGRID) [PMID 22219182]; MCRS1 (BioGRID) [PMID 16186106]; MDC1 (BioGRID) [PMID 28977666]; MDN1 (BioGRID) [PMID 28977666]; MECOM (BioGRID) [PMID 23858473, 30462309]; MEN1 (BioGRID) [PMID 35850772]; MFAP1 (BioGRID) [PMID 28977666]; MIF (BioGRID) [PMID 28977666]; MIS12 (BioGRID) [PMID 24981860]; MKI67 (BioGRID) [PMID 28977666, 32744500].
CHD4 interacts with MLLT3 (BioGRID) [PMID 21555454]; MLXIPL (BioGRID) [PMID 34461288]; MOB3C (BioGRID) [PMID 37536630]; MRE11 (BioGRID) [PMID 28977666]; MSH6 (BioGRID) [PMID 35831314]; MTA1 (IntAct/DIP/BioGRID/HPRD) [PMID 9885572, 12493763, 12920132, 21670149, 24440720, 24981860 and 7 more]; MTA2 (IntAct/DIP/BioGRID/HPRD) [PMID 9790534, 12493763, 12920132, 19703393, 20693977, 21670149 and 9 more]; MTA3 (IntAct/DIP/BioGRID) [PMID 21258344, 22075476, 24981860, 25150861, 26028330, 26344197 and 3 more]; MTDH (BioGRID) [PMID 28977666]; MTF1 (BioGRID) [PMID 28416769]; MTF2 (BioGRID) [PMID 24981860]; MTNR1A (IntAct/BioGRID) [PMID 26514267]; MTREX (BioGRID) [PMID 28977666]; MYBBP1A (BioGRID) [PMID 28977666]; MYBL2 (BioGRID) [PMID 24981860]; MYC (IntAct/BioGRID) [PMID 17314511, 29467282, 30415952, 35013218, 36424410]; MYCN (BioGRID) [PMID 35013218]; MYH10 (BioGRID) [PMID 28977666, 35831314]; MYH9 (BioGRID) [PMID 28977666, 35831314]; MYL6 (BioGRID) [PMID 28977666]; MYNN (IntAct/BioGRID) [PMID 30021884]; NAA40 (BioGRID) [PMID 33916271]; NAB1 (BioGRID) [PMID 16574654]; NAB2 (BioGRID) [PMID 16574654]; NACC2 (BioGRID) [PMID 22926524].